# T cell, Soft tissue

Organism: Homo sapiens
Source: CellMarker 2.0
Tissue: Soft tissue
Condition: normal

Marker genes (15):
- ICOS (inducible T cell costimulator): experiment (PMID 31942077)
- THEMIS (thymocyte selection associated): experiment (PMID 31942077)
- PBX4 (PBX homeobox 4): experiment (PMID 31942077)
- SIRPG (signal regulatory protein gamma): experiment (PMID 31942077)
- MAL (mal, T cell differentiation protein (MAL blood group)): experiment (PMID 31942077)
- CD28 (CD28 molecule): experiment (PMID 31942077)
- FLT3LG (fms related receptor tyrosine kinase 3 ligand): experiment (PMID 31942077)
- CD6 (CD6 molecule): experiment (PMID 31942077)
- CTLA4 (cytotoxic T-lymphocyte associated protein 4): experiment (PMID 31942077)
- CD3G (CD3 gamma subunit of T-cell receptor complex): experiment (PMID 31942077)
- CD5 (CD5 molecule): experiment (PMID 31942077)
- TNFRSF25 (TNF receptor superfamily member 25): experiment (PMID 31942077)
- TRAT1 (T cell receptor associated transmembrane adaptor 1): experiment (PMID 31942077)
- CHRM3-AS2 (CHRM3 antisense RNA 2): experiment (PMID 31942077)
- CD3D (CD3 delta subunit of T-cell receptor complex): experiment (PMID 31942077)

Cell Ontology: CL:0000084
Papers: B cells are associated with survival and immunotherapy response in sarcoma. Nature 2020 (PMID 31942077)
